ruptured lens capsule
Mus musculus (genes given as human orthologs), Harmonizome dataset MPO Gene-Phenotype Associations

a break or tear in the elastic, clear, membrane-like structure, that is outer most layer of the lens (Mammalian Phenotype Ontology, MP_0008841)

Link: http://www.informatics.jax.org/searches/Phat.cgi?id=MP:0008841
Set type: phenotype
Association: gene-phenotype associations from phenotyping studies of knockout mice
Measurement: association by various assays depending on phenotype

Genes (12):
HSF4 PXDN TGFA TBC1D20 NHS TDRD7 SPARC CRYGA CRYAA LIM2 GJA8 BCAR3
